Organism: Mus musculus
Source: Alliance of Genome Resources curated wild-type expression
Aspect: anatomical structure

Genes expressed here (27):
- Adam11 (a disintegrin and metallopeptidase domain 11): (TS28, RNA in situ) PMID:12088751
- Anxa7 (annexin A7): (TS28, immunohistochemistry) PMID:15819996
- Cdh6 (cadherin 6): (TS26, RNA in situ) PMID:10764649
- Ctnnd2 (catenin delta 2): (TS28, immunohistochemistry) PMID:10753311
- Epha5 (Eph receptor A5): (TS25, RNA in situ) PMID:9221918
- Fmr1 (fragile X messenger ribonucleoprotein 1): (TS28, northern) PMID:19362146
- Fos (Fos proto-oncogene, AP-1 transcription factor subunit): (TS28, RT-PCR) PMID:24633737
- Fut4 (fucosyltransferase 4): (TS26, immunohistochemistry) PMID:9174259; (TS28, immunohistochemistry) PMID:9174259
- Gfap (glial fibrillary acidic protein): (TS28, immunohistochemistry) PMID:15819996
- Itln1 (intelectin 1 (galactofuranose binding)): (TS28, immunohistochemistry) PMID:15222482
- Itpk1 (inositol 1,3,4-triphosphate 5/6 kinase): (TS28, knock-in reporter) PMID:19482943
- Kat5 (K(lysine) acetyltransferase 5): (TS28, northern) PMID:19362146
- Kmt5b (lysine methyltransferase 5B): (TS28, RNA in situ) PMID:36897941
- Lmf1 (lipase maturation factor 1): (TS26, RT-PCR) PMID:25302068
- Lsamp (limbic system-associated membrane protein): (TS28, RNA in situ) PMID:9221918; (TS28, RT-PCR) PMID:24633737
- Med1 (mediator complex subunit 1): (TS28, RNA in situ) PMID:12270043
- Nrgn (neurogranin): (TS26, RNA in situ) PMID:34248495
- Psap (prosaposin): (TS28, RT-PCR) PMID:15469878
- Psen1 (presenilin 1): (TS28, RNA in situ) PMID:22796216; (TS26, RNA in situ) PMID:22796216; 1 more
- Psen2 (presenilin 2): (TS27, RNA in situ) PMID:22796216; (TS28, RNA in situ) PMID:22796216; 1 more
- Rara (retinoic acid receptor, alpha): (TS28, immunohistochemistry) PMID:8174226
- Rarb (retinoic acid receptor, beta): (TS28, immunohistochemistry) PMID:8174226
- Rarg (retinoic acid receptor, gamma): (TS28, immunohistochemistry) PMID:8174226
- Sebox (SEBOX homeobox): (TS28, RNA in situ) PMID:10922053
- Slc29a4 (solute carrier family 29 (nucleoside transporters), member 4): (TS28, RNA in situ) PMID:17408864
- Srrm3 (serine/arginine repetitive matrix 3): (TS28, RT-PCR) PMID:30995482
- Trim9 (tripartite motif-containing 9): (TS28, western) PMID:20085810

Further genes annotated to more specific terms (16):
- Prc1 (protein regulator of cytokinesis 1)
- Unc5d (unc-5 netrin receptor D)
- Lrrk2 (leucine-rich repeat kinase 2)
- Elmo2 (engulfment and cell motility 2)
- Gadd45g (growth arrest and DNA-damage-inducible 45 gamma)
- Elmo3 (engulfment and cell motility 3)
- Gadd45a (growth arrest and DNA-damage-inducible 45 alpha)
- Elmo1 (engulfment and cell motility 1)
- Pttg1 (pituitary tumor-transforming gene 1)
- Gadd45b (growth arrest and DNA-damage-inducible 45 beta)
- Id2 (inhibitor of DNA binding 2)
- Wfs1 (wolframin ER transmembrane glycoprotein)
- Tafa1 (TAFA chemokine like family member 1)
- Calb2 (calbindin 2)
- Arc (activity regulated cytoskeletal-associated protein)
- Tlr9 (toll-like receptor 9)

Structure: temporal lobe
Identifier: EMAPA:18797
Parent terms: part of telencephalon
Child terms with annotated genes: temporal lobe marginal layer (1); temporal lobe ventricular layer (2); auditory cortex (17); temporal cortex association area (3)
